Organism: Homo sapiens
Source: Harmonizome dataset Phosphosite Textmining Biological Term Annotations
Set type: biological term
Association: protein-biological term associations by occurrence of biological term in abstracts of publications describing phosphosite on protein
Measurement: association by text-mining

Genes (352):
GYS1 GRIN2A TLE1 SCN5A SH3GLB1 STAT6 BCR ANXA1 AKT1 MDM2 ATF2 MET HSPB6 H3C1 BTG2 BIRC5 PDCD5 IKBKG FOXG1 YAP1 PRKCB PTRH2 DPYSL2 PKN1 PDCD10
H2BC3 FEN1 HMGB1 BECN1 E2F1 NFE2L1 SNCA NBN KCNQ1 PLCG1 EYA3 MAP2 PRKCI MCM3 TPT1 AR CDK5R2 LIMK2 TRADD EGFR CREB1 CACNA1C ACACA BCL2L11 KIF11
PML TSC2 SRC PDCD4 KRT8 AQP9 NOS3 DDX5 MITF VDAC1 BRCA1 IRAK1 PPP2R5A AKT2 PRKACA IGFBP3 RET FZR1 PXN PKM RHO PTK2 SH3BP5 PTPN11 APEX1
PRKDC PGRMC1 RPS3 MYL12B MYD88 BCL2 HTT YWHAB CAMK1 RYR2 PTK2B KCNH2 CFL1 SFN RIPK1 FYN SUDS3 PHLDA1 RPS6 IL4R PRKD1 ABL1 HTRA2 STK4 STAT5A
MCU FBXW7 NR3C1 NSMF SNW1 NR4A1 WWOX CAMK2G SNAP91 SIAH1 ALK H2BC15 NFKBIA PIK3R1 HCN2 RAPGEF1 ATN1 HAVCR2 CYCS ELK1 FOXO4 PARP10 YES1 SIRT1 TACC3
CAMK2B IP6K2 GAP43 LGALS3 HSP90AA1 CAMK4 PLN RAF1 IKBKB MARK1 ARAF TP53 CDK5R1 SMPD1 REL MCM2 CDC25A EIF2S1 URI1 ACIN1 POLR2A MARK2 FADD TARDBP EIF2S2
CDKN1A CHUK CAV1 DAPK2 CAMKK2 FRK SAV1 ATF4 PEA15 PTPN3 KCNE1 CLK2 TRPM7 PPP1CA NFKB1 CENPA SHC1 MEF2D DAPK1 ATP1A1 MAPK3 ADD1 ASIC1 NUCLEOLIN STYK1
CTNNB1 MAP2K2 PTPN1 LCP1 CSF2RB MDM4 PRKCG PRKN SET RELA WEE1 FOXO3 NFKB2 LIMK1 LATS2 MAPK1 XRCC6 CD37 EEF2K PTEN RB1 APP CBL CDK1 DNM1L
MAPK8 NOL3 ACLY FOXO6 PRKRA MYBPC3 CASP2 CRK NR1I3 ATM HRAS GJA1 NDC80 MTOR STAT1 SPTLC1 CASP8 MAPKAPK2 DYRK2 CDK5 YY1 H3-3B DYRK3 CFLAR LYN
SMC1A SLC9A1 MAPK14 RPS6KA1 MAPT ZAP70 IL6ST MAP2K1 NGFR CASP9 CRYAB DUSP1 STK3 FAS VASP TNFRSF1A LCK YWHAZ CACNB2 CCND1 RPS6KA5 RAD51 ERBB2 PRKAA1 GRIN2B
MYC TCF3 CRYAA EIF4EBP1 PA2G4 GSK3B MAP3K5 STAT3 CDC25C ESR1 DCTN1 VAMP2 IRS1 CAMK2A GATA4 TP63 GATA1 THEM4 PSEN2 PRKCD GSK3A TP73 PSEN1 STMN1 PIDD1
DSP PPP2CA MAPK9 MAP3K11 GOLGA3 CEACAM1 KAT5 FUS JUN CSF1R DAXX FAF1 IL7R ANXA2 EIF2AK3 PDPK1 PRDX2 ERBB3 BIK BUB3 BAK1 PPP1R1B HSPB1 GAPDH ARFIP2
STK38 MAPK10 MCL1 SPHK1 MAP3K8 LASP1 CARD11 LAT JAK2 SATB1 FANCE FOXO1 IER3 ESPL1 KCNB1 RASSF1 GRIN1 MT-CO2 SRPK2 XIAP H2AX CDK2 DYRK1A E2F4 BAX
VRK1 NTRK1 DAPK3 CHEK2 RACK1 PARP1 CASP6 PAG1 EPOR MFN2 PLA2G4A CTBP1 PRKCZ SYN1 CHEK1 PAK2 RASGRF1 FLT3 ATXN1 CDKN1B APTX APBB2 UHRF1 RPS6KB1 BBC3
BAD BID

Set: death
A permanent cessation of all vital functions: the end of life; can be applied to a whole organism or to a part of an organism. (Gene Ontology, GO_0016265)
